GO term: FHF complex
Species: Caenorhabditis elegans
Database: Gene Ontology annotations
Description: A protein complex that is composed of AKTIP/FTS, FAM160A2/p107FHIP, and one or more members of the Hook family of proteins, HOOK1, HOOK2, and HOOK3. The complex is thought to promote vesicle trafficking and/or fusion, and associates with the homotypic vesicular sorting complex (the HOPS complex).
Identifier: GO:0070695
Parent terms: is a protein-containing complex; part of cytoplasm
Aspect: cellular component
Evidence codes: IDA direct assay

Genes annotated directly (3):
- fhip-1 (FHIP family protein C05D11.8): part of, IDA PMID:39718769
- ubc-19 (UBC core domain-containing protein): part of, IDA PMID:39718769
- zyg-12 (Zygote defective protein 12): part of, IDA PMID:39718769
